# PD178038

Organism: Homo sapiens
Source: Probes & Drugs

Targets (10):
- ACHE (acetylcholinesterase (Yt blood group)): biochemical pActivity 4.54
- ADRA2A (adrenoceptor alpha 2A): biochemical pActivity 5.6
- ADRA2B (adrenoceptor alpha 2B): biochemical pActivity 5.6
- ADRA2C (adrenoceptor alpha 2C): biochemical pActivity 5.6
- CHRM1 (cholinergic receptor muscarinic 1): biochemical pActivity 5.04
- CHRM2 (cholinergic receptor muscarinic 2): biochemical pActivity 5.04
- CHRM3 (cholinergic receptor muscarinic 3): biochemical pActivity 5.04
- CHRM4 (cholinergic receptor muscarinic 4): biochemical pActivity 5.04
- CHRM5 (cholinergic receptor muscarinic 5): biochemical pActivity 5.04
- SLC6A2 (solute carrier family 6 member 2): biochemical pActivity 5.89
